microRNA set: FAM57B
Species: Homo sapiens
Database: miEAA, NPInter mature

microRNAs (10):
hsa-miR-29b-2-5p hsa-miR-222-3p hsa-miR-1915-3p hsa-miR-29c-3p hsa-miR-6835-3p hsa-miR-4321 hsa-miR-1306-3p hsa-miR-29a-3p hsa-miR-34b-3p hsa-miR-671-3p
